Gene set: Human papillomavirus type 39 E6 (gene: E6)
Species: Homo sapiens
Database: Enrichr library Virus-Host PPI P-HIPSTer 2020
Set type: human proteins that interact, or are predicted to interact, with a virus or viral protein
Resource: http://phipster.org/

Genes (18):
- YWHAZ (tyrosine 3-monooxygenase/tryptophan 5-monooxygenase activation protein zeta)
- ARHGEF4 (Rho guanine nucleotide exchange factor 4)
- STAT1 (signal transducer and activator of transcription 1)
- ESR1 (estrogen receptor 1)
- FN1 (fibronectin 1)
- APP (amyloid beta precursor protein)
- YWHAB (tyrosine 3-monooxygenase/tryptophan 5-monooxygenase activation protein beta)
- YWHAQ (tyrosine 3-monooxygenase/tryptophan 5-monooxygenase activation protein theta)
- BAG3 (BAG cochaperone 3)
- SRC (SRC proto-oncogene, non-receptor tyrosine kinase)
- YWHAE (tyrosine 3-monooxygenase/tryptophan 5-monooxygenase activation protein epsilon)
- YWHAH (tyrosine 3-monooxygenase/tryptophan 5-monooxygenase activation protein eta)
- STAT3 (signal transducer and activator of transcription 3)
- YWHAG (tyrosine 3-monooxygenase/tryptophan 5-monooxygenase activation protein gamma)
- CDK2 (cyclin dependent kinase 2)
- GRB2 (growth factor receptor bound protein 2)
- VCAM1 (vascular cell adhesion molecule 1)
- SFN (stratifin)
